Term: nail disease
Species: Homo sapiens
Database: DISEASES (Jensen lab), knowledge channel; confidence from 1 to 5
Description: An integumentary system disease that is located in nail.
Identifier: DOID:4123
Synonyms: nail diseases
Parent terms: is a integumentary system disease; is a skin disease
Child terms with annotated genes: pachyonychia congenita (5); T-cell immunodeficiency, congenital alopecia, and nail dystrophy (1); dermatopathia pigmentosa reticularis (1); Malformed Nails (4); nail-patella syndrome (1)

Genes annotated directly (2):
- RSPO4 (R-spondin 4): confidence 5, MedlinePlus
- FZD6 (frizzled class receptor 6): confidence 5, MedlinePlus

Further genes annotated to more specific terms (10):
FOXN1, KRT14, KRT16, KRT17, KRT6A, KRT6B, KRT6C, LMX1B, SETBP1, TBC1D24
